Gene set: Primary somatosensory area, upper limb
Species: Mus musculus (genes given as human orthologs)
Database: Harmonizome dataset Allen Brain Atlas Adult Mouse Brain Tissue Gene Expression Profiles
Set type: tissue
Association: gene-tissue associations by differential expression of gene across tissues
Measurement: gene expression by in situ hybridization

High expression (512):
DUSP3, ATP6V1G2, MAST3, LY6E, MLLT3, CEP20, TNFRSF8, MDH1, RPF2, ABRACL, TMEM14A, BOLA1, AMDHD1, PDCD1, HOXD12, PAF1, DNM1L, QTMAN, TMEM220, TM9SF3, AP4S1, FAM47A, ABCD2, EIF3C, PTER,
PCDHB4, NCF2, UNC50, NETO2, MARK3, E2F8, TTC7A, UTP25, ST6GALNAC6, ITPA, LRP1, KLK9, UGT2B7, ARL13A, EXOC3L4, MTX1, ZNF382, TMPRSS11E, MYO18A, JDP2, KIF20A, TRAK2, C2orf69, NUDT3, G2E3,
PIP4K2A, BRSK2, ADAD1, DPP8, ACRV1, POP5, RAPGEF1, ZBTB45, LNPK, NIPAL2, MRPL48, ARHGAP45, GAPVD1, TRIM27, SNAP25, PPP1R37, GABRA1, TMEM42, MYLK3, BMP1, GPA33, CAB39, KATNAL1, RTN4, FMR1,
SLC10A2, SRPK2, NDRG3, HORMAD2, DHX16, FGFR1OP2, DTWD1, LRRC4C, OPCML, TAMM41, RAB6A, ATOH8, RHOBTB2, LMTK2, HPGDS, ALAS2, SLC34A3, CEP15, RPAP3, RAB1A, LRRC57, SLC26A1, VPS8, STAP1, RAMAC,
ATP2B2, UBE2G1, MELK, PRSS33, POLL, RETREG3, PDE8B, PIR, MTFR1L, LIN7B, C1R, ARIH2, SYTL2, IL17RA, POLR2G, KCNH7, PRADC1, GASK1B, AOC3, SEMA3G, IPO7, DNASE1L2, PAK1, NAPA, SPAM1,
UBE2B, WHR1, CCIN, GNL1, TPPP, TFAM, TTC23, DEF6, TMEM116, KLK5, CASZ1, APBA3, DCBLD2, ZNF416, OR10S1, SAMM50, AFAP1L1, EHF, EXT2, OR11L1, SEC13, CTU1, HGF, CATSPERZ, TMEM215,
CYRIB, TSPAN5, IMP3, CBX6, TTLL11, CSTA, RETREG2, WNT9A, DPY19L1, WASHC5, FBXL20, CHRM3, IL18, CDH12, SORL1, ACTR1B, MYL2, CCDC9, EGLN1, SULT1C2, STARD8, ZBED3, SPIRE1, KLHDC1, WNT10A,
TPR, CCR9, CHMP7, GSC2, MRPS18C, TBC1D20, PPM1L, PPME1, RAPH1, ZFAND4, CDC27, FADD, SETD3, SQOR, ADAM2, C8G, DLG5, OR56A3, CACNB3, ZC4H2, ACYP1, RAD51, ADAM18, CACNG2, BRINP1,
KRT77, TESMIN, CHCT1, GIPC1, CFAP91, OMD, WDR62, DRP2, HERC3, ZNF239, DIAPH3, VMP1, EID2, HPS6, SMAP1, MAN1C1, COMMD4, PRKAG1, TRIM40, RORB, RFTN2, ZNF507, ATG4C, PRRG3, MPRIP,
STARD3, CCDC166, GOLGA2, SACK1G, RBP2, TRMT61A, CDK8, ZSCAN5B, FMO5, ZDHHC8, IRF5, RNF214, AOPEP, FAM131B, IFT70B, PNLIPRP2, CCDC73, PDK1, TSPYL1, WRNIP1, C15orf40, RALY, PSMB10, HMGCL, DDX19A,
LYPLAL1, ABHD14A, EPHX4, ULBP1, RIMBP2, XPO5, PRICKLE1, ZNF180, XRCC4, ACAP1, H2BC18, MEDAG, CALR, BORCS6, PADI3, SIX6, RAB12, POLI, SPIB, CDC26, CENPK, PPP1R21, MYRIP, DMTN, ADRB1,
ANGEL1, MLIP, PCSK2, DYNC2I1, ASPSCR1, TRIM42, PIP5K1C, DPPA5, VIP, UXS1, IRGQ, MMADHC, RGS4, NT5C, GNRHR, HHIPL1, CAMTA2, MAPK10, RIPK1, COL19A1, COQ9, OPN1SW, GBP4, ABHD17A, GPR119,
ACAP3, URB1, CCNT1, LRWD1, MYO9A, ADAM20, INPP5D, ARL8B, NDFIP2, PGK2, H2BC7, ARPP19, NCBP2, DARS2, C11orf68, GBP5, BRSK1, COMMD3, MAP4K1, IGFBP6, LY86, BRIP1, TMEM196, TMEM88, PAPLN,
RASSF3, ORC6, MAP3K8, DLG1, PIGW, STEEP1, BUD13, PDZRN3, CCL21, PCNX2, LASP1, ARHGEF25, SFRP5, PUDP, AGK, KCNS2, RAB7A, RFC5, FBXL2, SPPL2C, SLC4A11, PGAP3, GLYCTK, CCL13, EPOP,
MNX1, OXSM, MBD1, HECW2, SMTNL1, NLRP4, GIMAP6, HCFC2, NEK6, DACT2, ESPNL, RBBP4, NCDN, MSH5, NRL, SPINK1, GCA, SIDT1, KCNQ5, PRELID2, FAM110D, PGS1, EYA4, BTBD8, CEACAM19,
KCNB1, UBAP1, KLF14, NOP2, RNF146, PHYHIPL, HS6ST3, NOL4, WDR5, BSN, TTI2, AMD1, FOXO3, RWDD4, CEBPD, CZIB, TBC1D30, OMP, HOXC12, PSMD2, CCND1, FLRT1, NNMT, POFUT3, SOAT2,
SPTLC3, PAK5, HLA-A, ZNF76, R3HDM1, DNAJC28, LDLRAD4, PPP3CA, FAM20A, PREX1, SNX12, WDR83, CSNK2A1, SPATS2L, TMEM52, RIMS1, TGM4, DYNLT5, SELENOK, HAO2, SENP2, ACVR1C, KRT12, TNFAIP6, USP31,
ADAP1, TG, FCER2, FAAH, UBE2C, TRAPPC6A, KIAA1549L, DENND5B, FBXW7, POMGNT1, WEE1, RPS6KA3, KIAA0319, ZYG11A, SDHAF3, SRA1, TMBIM4, POLR3C, MBNL3, MYL4, DPP3, CUEDC1, ATXN3, LRRN4, MIB1,
MRPL36, SLC30A4, SLC30A10, TICAM2, CIBAR1, SLX4, SLC2A13, KDM2A, KEL, MON1B, GABRR2, IER5, PLEKHA4, HACD4, FOXC1, METTL3, USP4, SEL1L, DLGAP3, CCNG2, KLF10, NECTIN3, SRSF6, SNX2, ARL6IP5,
HES5, CDK6, GAL3ST4, CCNG1, MSRB1, HDDC3, TWIST1, HOXA7, ATP1A1, RSF1, WWC2, C1QTNF9B, RANBP3, DCAF5, GIMAP1-GIMAP5, WDR82, PKNOX2, UNC13A, LPIN3, ZFP82, GTSF1L, CUL9, INTS15, DHH, CABP5,
KLF12, ZDHHC2, TBP, PSRC1, GPR158, FKBP15, ADTRP, DNAJC14, CLDN23, IL1RAPL2, LIMCH1, TAPT1

Low expression (632):
NR2E3, SLC22A24, DNAJC5G, TMEM247, FGF21, APOOL, TUBE1, GSX2, ZNF208, CACFD1, PDE1C, VPS35L, CLDN7, IL17RB, CDKAL1, STRA13, HIGD1A, GMPS, TMEM236, SHROOM4, DNAJC19, GNAT1, RFTN1, OR11A1, SYTL3,
JUNB, CTLA4, PPP2R2B, MAP3K1, NFIL3, BPIFA1, KLKB1, UMOD, BTD, CYP2E1, TULP4, HLA-DQA1, EXOSC1, CHEK2, C1QL2, STAT3, KLK3, MLC1, SIT1, TEX55, OR7C1, RIPOR3, PELO, MOGAT1, CCDC106,
OR4C3, SPO11, ATP11A, NTS, CRABP1, MS4A3, THUMPD1, SHQ1, GLB1L3, MAPK3, MMP15, NFYC, TAPBP, HOPX, IL17RC, ARPC2, GABARAP, FZD8, ZNF518A, FOXF1, ANKUB1, CAMP, CCDC77, TIMP3, IQCF5,
FHL1, ZKSCAN5, GLUD1, HEATR6, WWTR1, NPR1, GRXCR2, C5, SHD, MAP3K20, TPH1, RET, DNAH7, LHFPL3, ISG15, FBXL4, AXL, ACTR5, PLSCR4, RGSL1, GNGT1, GPRC5B, NEURL2, LETMD1, OR1J1,
MOSPD1, DENND6A, HMGCS2, AMIGO2, SLC6A4, GPX7, DCP1B, CLPTM1L, TKTL1, ANKRD60, CD109, SEC61G, COL6A6, ARL10, NRIP2, LRRC42, IL21, GALNT17, BEX3, APEH, ZNF24, C16orf95, TMEM176A, TRIM24, CLRN3,
AQP4, EMC9, SCAPER, COL2A1, DKK4, SNX20, SLC9B1, RGS3, MPDU1, NAB2, ANKRD10, POU4F1, ZIC5, CD81, NRG4, STX16, CDS2, TGFB3, SLC6A9, FOLR2, KRT81, LVRN, SLC13A3, JARID2, ZBTB20,
AHCYL2, AKR1D1, MT-ND3, MKRN2OS, OR6S1, MED9, PCBP3, HTR2C, GFRA1, VAT1L, GADD45G, LMO1, CCT4, MFNG, GHR, TRIM39, EPCIP, ADCY5, DAAM2, PCSK6, ELMO1, MAGED2, PDLIM2, MAB21L2, FGFR1,
MTR, PLA2G1B, LIMK2, TAS2R42, SHISAL1, RINL, N4BP2, IGF2, MORN2, VGLL1, MCM8, SLC39A12, ELF3, PLXDC2, TRIM25, GCH1, CBLN3, FADS1, FAM89B, CACNG5, MSX1, PLXNB2, IFT172, MAP3K4, ADAMTS16,
GFUS, RCBTB2, SOX13, CBLIF, ITGB5, SLC51A, PRKN, PPM1N, UBQLNL, STYXL1, SHC1, SOS2, PRRG4, SCAND1, LHX5, SNTB1, WNT2B, MSS51, RBM4, NTF3, SLC18A1, BAIAP3, UCK1, FASTK, RNF128,
NAPRT, WDR6, PRSS45P, CD99L2, TMEM267, NDUFB4, MAGEL2, TAS2R7, IGDCC4, CMTM8, VSTM4, MEP1B, TSPO, ZMPSTE24, NOTCH3, SLC5A2, IQCF1, COL4A5, CYB561D2, UFC1, YTHDF2, CFAP300, PRKAB1, CTNNA3, AMN,
TRAP1, NR4A2, CARHSP1, PPP4C, CDHR4, PNRC1, METTL21A, ZBTB41, CLU, CALB2, VAV1, CCDC6, DNAI7, ADH7, MYL12B, OS9, AAR2, ABCA12, TFPI, ADAMTS1, CTNNB1, ASPN, DNAJC24, CEP70, ZNF267,
BCAR1, USP18, CDC16, JUN, DPYSL3, VPS4A, LRAT, ANO6, IRAK1, FIGNL1, SKIDA1, TMEM184B, FLNA, PHGDH, UBALD1, WSB1, NCAM1, CHD7, PLCD1, MMAA, SCARB1, CENPF, PICK1, VPREB3, CHDH,
E2F4, GFAP, TPPP3, ODF2L, SRPRA, CASTOR1, SLC5A3, MICU2, ACTBL2, POLR2M, LMTK1, BTG1, NRF1, MKI67, GPR139, STX18, RLIG1, RND3, ASB6, KIF17, A2M, C4orf51, PLD2, RNASET2, PLEKHB2,
SFXN1, DNAH8, KLHL34, FBXO24, LRIG1, GLTP, MSTO1, SULT1C3, ZNF618, MGP, SGMS1, COPB2, SRPRB, SLC5A11, FIBP, SEMA6D, LOC101929327, DEPDC7, GPR171, ADHFE1, SPOCK2, RAD54B, CDH3, OAZ2, NDUFV3,
ZNF521, INCENP, GNG11, PRSS21, CAPN13, LTF, WSCD1, GNG7, TIMCC, DCAF10, DLX2, CDKN2C, HORMAD1, METTL14, PRR18, ADAT2, AXIN1, CES5A, CTSV, CASS4, GPAT4, CHST2, PAIP2B, SFPQ, NDRG2,
PCYT2, ATP5PF, PRSS27, SLC22A13, CASKIN2, IGHMBP2, TALDO1, LRRC14B, DNMT3B, MOGAT2, FNDC11, PCDHB1, ALDH9A1, CRLF2, CLIC6, UBE3A, SPARC, PLK1, CD74, PTGER3, CYP20A1, RGS16, DBI, SLC4A8, MAP1B,
ABAT, PLA2G12A, NRSN2, ADAM28, S100A16, IDNK, ELMO3, ZNF219, RNF151, PRSS38, RASA1, DMRT3, UBE2L3, PRMT2, CRTC3, CMC2, ECH1, TMPRSS11D, S100PBP, FPGS, SLC34A1, RAB3IL1, NHSL1, DDC, CMBL,
PTGER1, DUSP11, VWCE, NKIRAS2, GPX2, RPN2, COPE, NDRG1, ATG9B, SELENOP, WDR1, PLAC8, UNC45B, LRMDA, CDCP1, SNED1, PHACTR2, AAMP, IKZF1, TMEM106C, GYS1, ARID4B, EFNA3, TUBB3, MAGEB1,
RFX4, HDGF, GSDME, EFCC1, ADGRG1, ADCY3, LATS1, PPP3R2, AP4M1, BRD8, ZNF423, ADGRV1, GPR149, SOX10, FSTL1, GPHN, TFF3, MAGED1, UCP2, SMS, MAPKAP1, GPC3, ARRDC3, UROS, SOD3,
HTR4, BCAN, ASCL1, GPR22, SLAMF7, GLI3, SLITRK6, DLGAP4, CUL4B, YWHAQ, GET1, DACH2, C1orf53, NDUFS1, TMX1, CAPS2, ARL5B, P2RY14, METTL2A, UCKL1, SERPINB1, IMPG1, RWDD2B, RALGPS2, CYP1B1,
CHFR, GDPD2, ZNF263, MBP, ZCCHC12, UTS2, CHODL, CHRM5, DCSTAMP, PNMA8B, GJA1, FAM229B, STARD5, ESPL1, AIDA, SPEM2, SMOC1, ECE2, SSBP1, IZUMO3, UNG, CACHD1, RER1, TENT4B, EMP1,
FTCD, PLP1, CNN3, SLC6A11, VSIG8, SAMD3, LSM12, KCNE3, UAP1L1, CAPSL, FAP, SLC35B2, BRWD1, TCF7L2, MASP2, CP, PRRX2, MYLK, CDKN1A, SLC35D2, ENTPD2, PHLDB2, ARHGEF28, HGH1, TBKBP1,
CHCHD2, FGD6, GLO1, RRAGA, LGMN, MGMT, CCRL2, ITGB6, TEX11, ACSL5, NUP98, ATP11C, BSG, PAPPA, TMEM14C, CBX5, CFAP107, PARP16, EPS15L1, PLK3, LGALS3BP, RPS12, FAM170B, SNX4, NIT2,
CEP41, KRTDAP, CCDC171, TIMP1, TSG101, DPT, USO1, CLDN1, FRMD4B, LRRC3C, TRAPPC5, PLIN2, FBXW10, ENDOD1, SLC26A5, PGLYRP2, GOLGA5, RPSA, NAGLU, ATP5F1A, SLC17A6, ITGB1BP1, FRRS1, PACS2, ADCYAP1R1,
GRM1, CCL3L3, GPR137, DRAM1, IDUA, FCHSD2, ADORA3, MIMS1, TRABD, CANX, OR4M1, RBPMS2, ANXA2, QKI, TSSK1B, SLC22A4, CSF2RA, FCER1A, TMBIM1, CNKSR3, NR3C2, VTA1, SLC27A4, ADISSP, PDK4,
MYOC, NLRC5, HDAC11, ERVFRD-1, CDH1, SLC5A1, TREX2
